GO term: T-helper 2 cell differentiation
Species: Sus scrofa
Database: Gene Ontology annotations
Description: The process in which a relatively unspecialized T cell acquires specialized features of a T-helper 2 (Th2) cell. A Th2 cell is a CD4-positive, alpha-beta T cell that has the phenotype GATA-3-positive and produces interleukin-4.
Identifier: GO:0045064
Parent terms: is a alpha-beta T cell activation involved in immune response; is a T cell differentiation involved in immune response; is a T-helper cell differentiation; part of type 2 immune response
Aspect: biological process
Evidence codes: IEA electronic annotation

Genes annotated directly: involved in, IEA (4):
BATF GATA3 KMT2A MEN1
